MED20
Homo sapiens, Harmonizome dataset Pathway Commons Protein-Protein Interactions

mediator complex subunit 20. This gene encodes a component of the mediator complex (also known as TRAP, SMCC, DRIP, or ARC), a transcriptional coactivator complex thought to be required for the expression of almost all genes. The mediator complex is recruited by transcriptional activators or nuclear receptors to induce gene expression, by interacting with RNA polymerase II and promoting the formation of a transcriptional pre-initiation complex. A mutation in this gene has been associated with a novel infantile-onset neurodegenerative movement disorder. Alternatively spliced transcript variants have been identified. [provided by RefSeq, Mar 2015] (NCBI Entrez Gene Database, 9477)

Link: http://www.ncbi.nlm.nih.gov/gene/9477
Set type: interacting protein
Association: protein-protein associations from low-throughput or high-throughput protein-protein interaction data
Measurement: association by data aggregation

Genes (369):
ACIN1, ACSL1, ACSL3, ACSL4, AFF1, AFF4, AFG3L2, AGPS, AHCTF1, AIFM1, AKAP8L, ALDH3A2, ANAPC1, ANAPC2, ANAPC5, APMAP, APOD, ARFGEF1, ARFGEF2, ARL8B, ATAD3A, ATAD3B, ATP1A1, ATP1B3, ATP2A2,
ATP2B4, ATP5F1A, ATP5F1B, ATP5F1C, ATP5PB, ATP5PO, ATR, AUP1, AZGP1, B3GNT1, BAG2, BCAP31, CAD, CANX, CAPRIN1, CBX4, CCAR1, CCNC, CCNT1, CCNT2, CCT3, CCT4, CD300C, CDC23, CDK11B,
CDK19, CDK8, CDK9, CERS1, CHD9, CIP2A, CLCC1, CLPB, CLPTM1, CLPX, CLU, CMSS1, COMT, COPA, COPB1, COPB2, CSTF1, CYB5R3, CYP51A1, DCD, DDB1, DDOST, DDX20, DDX21, DDX31,
DDX39B, DDX3X, DDX50, DDX52, DHCR7, DHRS7, DHRS7B, DICER1, DIMT1, DNAJA1, DNAJA2, DNAJB12, DNALI1, DNM2, DPM1, DYNC1H1, DYNC1I2, DYNC1LI1, DYNC1LI2, EAF1, EAF2, EEF1A1, EIF4A1, ELAVL1, ELL,
ELL2, ELL3, EMD, EPAS1, EPHX1, ERC1, ESR1, ESR2, ESYT1, ESYT2, EXOC4, FAF2, FANCD2, FAR1, FBL, FBXW7, FDFT1, GCN1, GDPD1, GLUD1, GNPAT, GOLGA2, GPAT4, GPN3, HACD3,
HADHA, HAUS7, HAX1, HCFC1, HDAC6, HEATR1, HECTD1, HERC2, HLA-C, HM13, HNF4A, HNRNPF, HNRNPM, HSD17B12, HSPA1B, HSPA1L, HSPA8, HSPA9, HSPD1, HUWE1, IPO4, IPO7, IPO8, KANSL3, KLHDC2,
KPNA2, KPNA4, LETM1, LMAN2, LMBR1, LMNA, LPCAT1, LRPPRC, LRRC59, LUC7L3, MAX, MDN1, MED1, MED10, MED11, MED12, MED13, MED13L, MED14, MED15, MED16, MED17, MED18, MED19, MED21,
MED22, MED23, MED24, MED25, MED26, MED27, MED28, MED29, MED30, MED31, MED4, MED6, MED7, MED8, MED9, MOGS, MON2, MSH6, MTDH, MTX1, MYBBP1A, MYC, NCLN, NDUFS2, NDUFS3,
NIPSNAP1, NLRX1, NOC4L, NOL8, NOLC1, NOMO1, NONO, NOP56, NOP58, NPM1, NRF1, NSDHL, NUMA1, NUP205, NUP210, NUP93, OSBPL8, P3H1, P4HB, PGAM5, PGRMC1, PGRMC2, PHGDH, PIKFYVE, PIP,
PNN, POLR1B, POLR2A, POLR2B, POLR2C, POLR2D, POLR2E, POLR2F, POLR2G, POLR2H, POLR2I, POLR2J, POLR2K, POLR2L, PPARGC1A, PPIG, PPP6C, PPT1, PRKAR2A, PRKDC, PRP4K, PRPF19, PSMC6, PTBP1, PTGES2,
PTOV1, PTPN1, PYCR2, RAB11A, RAB14, RAB2A, RAB4A, RAB5B, RAB5C, RAB6A, RAB7A, RAB8A, RAD23B, RAI14, RANGAP1, RBM39, RDH11, RDH13, RECQL5, RFC3, RNPS1, RPAP2, RPL14, RPL3, RPN1,
RSL1D1, RTN4, RUVBL1, SACM1L, SCAMP3, SCCPDH, SCFD1, SCO2, SEC22B, SEC61A1, SLC25A3, SLC25A5, SLC3A2, SLC7A5, SMC1A, SMC3, SMC4, SMN2, SNRPD1, SPAG5, SPTLC1, SPTLC2, SRP68, SRP72, SRPRB,
SRSF3, STT3A, STT3B, SUCLA2, TADA2A, TAF1, TAF10, TAF11, TAF13, TAF15, TAF2, TAF3, TAF4, TAF4B, TAF5, TAF6, TAF7, TAF8, TAF9, TARDBP, TBC1D15, TBCD, TBP, TCOF1, TFRC,
TIMM50, TM9SF4, TMED9, TMEM161A, TMLHE, TMPO, TMX1, TNPO1, TOMM70, TOR1AIP1, TRAFD1, TRAP1, TRIM28, TRIP13, TRMT112, TTI1, TTN, TUBA1B, TUBA1C, TUBB4B, TUFM, U2SURP, UBB, UBC, UBE3C,
UBR5, UBTF, UNC45A, VAC14, VAT1, VCP, WRNIP1, XPO1, XPO5, YME1L1, YWHAB, YWHAE, YWHAG, YWHAQ, YWHAZ, ZBTB9, ZC3H13, ZCCHC10, ZNF281
